Organism: Sus scrofa
Source: Gene Ontology annotations
Aspect: cellular component
Evidence codes: IEA electronic annotation

Genes annotated directly (2):
- LAMA4 (laminin subunit alpha 4): part of, IEA
- LAMC3 (laminin subunit gamma 3): part of, IEA

GO term: laminin-423 trimer
A laminin complex composed of alpha4, beta2 and gamma3 polypeptide chains.
Identifier: GO:1990338
Synonyms: laminin-14 complex; laminin-423
Parent terms: is a laminin trimer
